Gene set: RALGDS
Species: Homo sapiens
Database: Harmonizome dataset Pathway Commons Protein-Protein Interactions
Description: ral guanine nucleotide dissociation stimulator. Guanine nucleotide dissociation stimulators (GDSs, or exchange factors), such as RALGDS, are effectors of Ras-related GTPases (see MIM 190020) that participate in signaling for a variety of cellular processes.[supplied by OMIM, Nov 2010] (NCBI Entrez Gene Database, 5900)
Link: http://www.ncbi.nlm.nih.gov/gene/5900
Set type: interacting protein
Association: protein-protein associations from low-throughput or high-throughput protein-protein interaction data
Measurement: association by data aggregation

Genes (33):
AFDN, AKT1, ARRB1, ARRB2, CASP8, CD68, CNKSR1, FADD, HRAS, KRAS, LRPAP1, MAPK3, MRAS, NF2, NRAS, NRF1, PDK1, PDPK1, RAF1, RALA, RALB, RAP1A, RAP1B, RAP1GAP, RAP2A,
RAP2B, RAPGEF2, RIN1, RIT1, RIT2, RRAS, RRAS2, SNCA
